Organism: Homo sapiens
Source: Orphanet rare diseases and associated genes

Associated genes (1):
- ABAT (4-aminobutyrate aminotransferase): disease-causing germline mutation(s), PMID:9746906 PMID:10407778

Disease: Gamma-aminobutyric acid transaminase deficiency
A rare disorder of gamma-aminobutyric acid (GABA) metabolism characterized by a severe neonatal-infantile epileptic encephalopathy (manifesting with symptoms such as seizures, hypotonia, hyperreflexia and developmental delay) and growth acceleration.
Identifier: ORPHA:2066
Parent terms: is a Disorder of beta and omega amino acid metabolism; is a Disorder of gamma-aminobutyric acid metabolism; is a Neurometabolic disease; is a Metabolic neurotransmission anomaly with epilepsy
